Relations of Homo sapiens AKIRIN1 in MSigDB transcription factor motif sets, through Pathway Commons

AKIRIN1 has its expression controlled by ATF1; ATF2; ATF3; ATF4; CREB1; E4F1; IRF1; JUN; KLF12; LEF1; MAZ; MEF2A; MIF; PAX3; POU3F1; RFX1; SP1; TCF3.